GO term: saccharopine dehydrogenase activity
Species: Homo sapiens
Database: Gene Ontology annotations
Description: Catalysis of the cleavage of N6-(L-1,3-dicarboxypropyl)-L-lysine to release an amino acid (lysine or glutamate), with the concomitant reduction of an electron acceptor.
Identifier: GO:0004753
Parent terms: is a oxidoreductase activity, acting on the CH-NH group of donors, NAD or NADP as acceptor
Child terms with annotated genes: saccharopine dehydrogenase (NAD+, L-lysine-forming) activity (1); saccharopine dehydrogenase (NADP+, L-lysine-forming) activity (1); saccharopine dehydrogenase (NAD+, L-glutamate-forming) activity (1)
Aspect: molecular function
Evidence codes: IBA biological aspect of ancestor

Genes annotated directly (1):
- AASS (aminoadipate-semialdehyde synthase): enables, IBA
